GO term: small molecule binding
Species: Mus musculus
Database: Gene Ontology annotations
Description: Binding to a small molecule, any low molecular weight, monomeric, non-encoded molecule.
Identifier: GO:0036094
Parent terms: is a binding
Child terms with annotated genes: acyl binding (1); selenium binding (9); oxygen binding (21); vitamin binding (131); ion binding (4125); organic acid binding (236); alcohol binding (85); hydroxyapatite binding (8); monosaccharide binding (89); quinone binding (17); quaternary ammonium group binding (41); metal cluster binding (60); carbon monoxide binding (2); nitric oxide binding (5); heterocyclic compound binding (1964); tetrahydrofolyl-poly(glutamate) polymer binding (1)
Aspect: molecular function
Further genes annotated only to more specific terms: 4330
Evidence codes: EXP inferred from experiment; IBA biological aspect of ancestor; IEA electronic annotation; ISO sequence orthology; ISS sequence or structural similarity

Genes annotated directly (6):
- Tnfaip8 (tumor necrosis factor, alpha-induced protein 8): enables, EXP PMID:28740220
- Pggt1b (protein geranylgeranyltransferase type I, beta subunit): contributes to, ISO
- Yars1 (tyrosyl-tRNA synthetase 1): enables, ISS (has input trans-resveratrol; occurs in nucleus; positively regulates protein poly-ADP-ribosylation); IEA; ISO
- Afp (alpha fetoprotein): enables, IBA
- Fnta (farnesyltransferase, CAAX box, alpha): contributes to, ISO
- Albfm1 (albumin superfamily member 1): enables, IBA

Genes annotated directly: enables, IEA (40):
- 5430402E10Rik (RIKEN cDNA 5430402E10 gene)
- Gm13539 (predicted gene 13539)
- Gm14743 (predicted gene 14743)
- Gm14744 (predicted gene 14744)
- Gm5938 (predicted gene 5938)
- Lcn10 (lipocalin 10)
- Lcn11 (lipocalin 11)
- Lcn12 (lipocalin 12)
- Lcn2 (lipocalin 2)
- Lcn3 (lipocalin 3)
- Lcn4 (lipocalin 4)
- Lcn5 (lipocalin 5)
- Lcn6 (lipocalin 6)
- Lcn8 (lipocalin 8)
- Lcn9 (lipocalin 9)
- Mettl17 (methyltransferase like 17)
- Mup1 (major urinary protein 1)
- Mup10 (major urinary protein 10)
- Mup11 (major urinary protein 11)
- Mup13 (major urinary protein 13)
- Mup14 (major urinary protein 14)
- Mup15 (major urinary protein 15)
- Mup17 (major urinary protein 17)
- Mup18 (major urinary protein 18)
- Mup2 (major urinary protein 2)
- Mup20 (major urinary protein 20)
- Mup21 (major urinary protein 21)
- Mup3 (major urinary protein 3)
- Mup4 (major urinary protein 4)
- Mup5 (major urinary protein 5)
- Mup6 (major urinary protein 6)
- Mup7 (major urinary protein 7)
- Mup8 (major urinary protein 8)
- Obp1a (odorant binding protein IA)
- Obp1b (odorant binding protein IB)
- Obp2a (odorant binding protein 2A)
- Obp2b (odorant binding protein 2B)
- Osbp (oxysterol binding protein)
- Pbsn (probasin)
- Ptgds (prostaglandin D2 synthase (brain))

Genes annotated directly: enables, ISO (21):
- Orm3 (orosomucoid 3)
- Hsd17b1 (hydroxysteroid (17-beta) dehydrogenase 1)
- Cacna1s (calcium channel, voltage-dependent, L type, alpha 1S subunit)
- Aldh9a1 (aldehyde dehydrogenase 9, subfamily A1)
- Malt1 (MALT1 paracaspase)
- Mat2a (methionine adenosyltransferase 2A)
- Cps1 (carbamoyl-phosphate synthetase 1)
- Plod3 (procollagen-lysine, 2-oxoglutarate 5-dioxygenase 3)
- Spp1 (secreted phosphoprotein 1)
- Trgc3 (T cell receptor gamma, constant 3)
- Trgc1 (T cell receptor gamma, constant 1)
- Hmgcs1 (3-hydroxy-3-methylglutaryl-Coenzyme A synthase 1)
- Trgc2 (T cell receptor gamma, constant 2)
- Cxcr4 (C-X-C motif chemokine receptor 4)
- Prkar2a (protein kinase, cAMP dependent regulatory, type II alpha)
- Th (tyrosine hydroxylase)
- Grin2b (glutamate receptor, ionotropic, NMDA2B (epsilon 2))
- Orm2 (orosomucoid 2)
- Trgc4 (T cell receptor gamma, constant 4)
- Sult2b1 (sulfotransferase family, cytosolic, 2B, member 1)
- Orm1 (orosomucoid 1)

Genes annotated directly: enables, IEA; ISO (4):
Dcaf15 Ibsp Lox Shmt1
